GO term: MKS complex
Species: Caenorhabditis elegans
Database: Gene Ontology annotations
Description: A protein complex that is located at the ciliary transition zone and consists of several proteins some of which are membrane bound. Acts as an organiser of transition zone inner structure, specifically the Y-shaped links, in conjunction with the NPHP complex. The MKS complex also acts as part of the selective barrier that prevents diffusion of proteins between the ciliary cytoplasm and cellular cytoplasm as well as between the ciliary membrane and plasma membrane.
Identifier: GO:0036038
Synonyms: MKS module
Parent terms: is a protein-containing complex; part of ciliary transition zone
Aspect: cellular component
Evidence codes: IBA biological aspect of ancestor; IEA electronic annotation

Genes annotated directly (1):
- mks-3 (Meckelin): part of, IEA

Genes annotated directly: part of, IBA (4):
mks-1, mksr-1, mksr-2, tmem-107
